Organism: Bos taurus
Source: Gene Ontology annotations
Aspect: molecular function
Evidence codes: IDA direct assay; IEA electronic annotation

Genes annotated directly (1):
- SLC6A8 (solute carrier family 6 member 8): enables, IDA (part of creatine transmembrane transport; part of sodium ion transmembrane transport) PMID:25531585; IEA

GO term: creatine:sodium symporter activity
Enables the transfer of a solute or solutes from one side of a membrane to the other according to the reaction: creatine(out) + Na+(out) = creatine(in) + Na+(in).
Identifier: GO:0005309
Parent terms: is a creatine transmembrane transporter activity; is a monocarboxylate:sodium symporter activity
